Gene list: Human betaherpesvirus 5 chemokine vCXCL1 (gene: UL146)
Species: Homo sapiens
Database: Enrichr library Virus-Host PPI P-HIPSTer 2020
Set type: human proteins that interact, or are predicted to interact, with a virus or viral protein
Resource: http://phipster.org/

Genes (127):
APP ARHGAP32 ARHGEF11 ARHGEF4 ARRB2 B2M BAG3 BRCA1 CBL CBLB CBX3 CBX5 CCL1 CCL11 CCL13 CCL14 CCL15 CCL16 CCL17 CCL18 CCL19 CCL2 CCL21 CCL22 CCL23
CCL24 CCL25 CCL26 CCL27 CCL28 CCL3 CCL3L1 CCL4 CCL4L1 CCL5 CCL7 CCL8 CD1C CD2 CD2AP CD8A CDK2 CSNK2A1 CTNNB1 CX3CL1 CXCL1 CXCL12 CXCL13 CXCL2 CXCL3
CXCL5 CXCL6 CXCL8 CXCL9 DAAM1 DAB2 DIAPH1 DIDO1 EGFR ELAVL1 ENAH EP300 EVL EZR F12 FASLG FBXO11 FMNL1 FN1 GRB2 GSK3B HLA-A HLA-B HLA-C HLA-E
HSP90AB1 HSPA5 ITGA4 ITSN1 KDM6B KIR3DS1 LILRB1 LILRB2 MEF2A MEX3C MSN NAF1 NEDD9 NPM1 PALLD PDE4D PF4 PF4V1 PFAS PHACTR2 PIK3R1 PPBP PTGES3 RAD23B REPS1
RPS6 SF3B4 SH3BP1 SPTAN1 SQSTM1 SRC SRPK2 STAT1 STAT3 SYNJ2 TUBA1A TUBA1B TUBA1C TUBA3C TUBA4A TUBA4B TUBA8 UBC UBD VARS1 VCAM1 WASF1 WBP2 XCL2 YBX3
YLPM1 ZYX
